Organism: Homo sapiens
Source: TFLink, small- and large-scale evidence (part 1 of 2)

Targets (5603):
A2ML1, A4GALT, A4GNT, AAAS, AAMDC, AAR2, AARS1, AARS2, AARSD1, AASS, ABAT, ABCA1, ABCA3, ABCA5, ABCA6, ABCB10, ABCB8, ABCC11, ABCC2, ABCC3, ABCC4, ABCC5, ABCD1, ABCF3, ABHD12B,
ABHD14A-ACY1, ABHD14B, ABHD17B, ABHD17C, ABHD18, ABHD4, ABHD8, ABI2, ABITRAM, ABL1, ABR, ABRACL, ABT1, ACAA1, ACACB, ACAD10, ACAD11, ACAD8, ACAD9, ACADM, ACADS, ACAP2, ACAP3, ACAT1, ACBD3,
ACBD5, ACBD6, ACE2, ACER1, ACER2, ACER3, ACHE, ACKR2, ACKR4, ACMSD, ACO2, ACOT13, ACOT6, ACOT8, ACOX1, ACOX3, ACP1, ACP2, ACP3, ACSF2, ACSL3, ACTA2, ACTR10, ACTR3, ACTRT2,
ACVR1, ACVR2A, ACY1, ACYP1, ACYP2, ADAM17, ADAM19, ADAM29, ADAM30, ADAM8, ADAMTS15, ADAMTS18, ADAMTS8, ADAMTSL5, ADAP2, ADARB1, ADAT2, ADAT3, ADCK1, ADCK2, ADCY10, ADCY4, ADCY5, ADCY7, ADD1,
ADGRB1, ADGRD1, ADGRD2, ADGRF4, ADGRF5, ADGRG6, ADGRV1, ADH5, ADHFE1, ADIPOQ, ADIRF, ADM, ADM2, ADNP, ADO, ADORA1, ADPRM, ADRB1, ADRM1, ADSS2, AFAP1, AFDN, AFF1, AFF4, AFG1L,
AFG2A, AFG3L2, AFTPH, AGAP2, AGBL2, AGBL3, AGFG2, AGL, AGMAT, AGO2, AGPAT2, AGPAT3, AGTR1, AGXT, AHCY, AHI1, AHNAK2, AHRR, AHSA2P, AIF1L, AIFM1, AIFM2, AIMP2, AIRIM, AK3,
AK7, AKAP11, AKAP3, AKAP5, AKAP7, AKAP8, AKAP9, AKIP1, AKR1D1, AKR7A2, AKT1, ALAD, ALCAM, ALDH1L2, ALDH3A2, ALDH4A1, ALDH5A1, ALDH7A1, ALG1, ALG11, ALG14, ALG3, ALG5, ALKBH1, ALKBH2,
ALKBH3, ALKBH4, ALKBH7, ALLC, ALPI, ALPK1, ALPL, AMACR, AMBP, AMBRA1, AMDHD2, AMFR, AMIGO2, AMMECR1, AMPD1, ANAPC13, ANAPC2, ANAPC5, ANGPT1, ANGPTL4, ANGPTL8, ANKDD1A, ANKH, ANKHD1, ANKHD1-EIF4EBP3,
ANKIB1, ANKRA2, ANKRD1, ANKRD11, ANKRD13A, ANKRD16, ANKRD17, ANKRD18A, ANKRD2, ANKRD22, ANKRD23, ANKRD27, ANKRD34A, ANKRD35, ANKRD39, ANKRD40, ANKRD40CL, ANKRD42, ANKRD44, ANKRD46, ANKRD49, ANKRD50, ANKRD62, ANKRD63, ANKRD9,
ANKS1A, ANKS1B, ANKZF1, ANO5, ANO6, ANO7, ANO8, ANOS1, ANP32E, ANTKMT, ANTXRL, ANXA11, ANXA4, ANXA5, ANXA6, ANXA9, AOPEP, AP1AR, AP1G1, AP1G2, AP1S2, AP3B1, AP3M1, AP3M2, AP4B1,
AP4E1, AP4M1, AP5B1, AP5M1, AP5S1, AP5Z1, APBA1, APBB3, APC2, APEX1, API5, APOA5, APOBEC3B, APOBEC3H, APOLD1, APPBP2, APRT, APTX, AQP11, AQP5, AQP7, ARAP2, ARAP3, ARB2A, ARCN1,
AREG, AREL1, ARF6, ARFGAP2, ARFGEF2, ARFGEF3, ARFIP1, ARFRP1, ARG2, ARHGAP12, ARHGAP21, ARHGAP22, ARHGAP24, ARHGAP4, ARHGAP45, ARHGAP5, ARHGAP9, ARHGDIA, ARHGEF10L, ARHGEF11, ARHGEF12, ARHGEF16, ARHGEF19, ARHGEF25, ARHGEF37,
ARHGEF38, ARHGEF6, ARID1A, ARID2, ARID3B, ARIH1, ARIH2, ARK2N, ARL1, ARL13B, ARL14, ARL14EP, ARL2BP, ARL4A, ARL5A, ARL6IP1, ARL6IP5, ARL6IP6, ARL8B, ARMC10, ARMC2, ARMC8, ARMH1, ARMH3, ARMH4,
ARNT, ARNT2, ARPC1A, ARPC1B, ARPC5, ARPIN, ARPIN-AP3S2, ARRB2, ARRDC2, ARRDC4, ARSD, ART4, ASAH1, ASAP1, ASAP2, ASB13, ASB6, ASB7, ASCC3, ASCL2, ASDURF, ASF1B, ASIC1, ASIC3, ASNSD1,
ASPG, ASRGL1, ASS1, ASTL, ASXL1, ATAD1, ATAD2B, ATAD3A, ATF1, ATF6, ATF7, ATF7-NPFF, ATG10, ATG13, ATG14, ATG16L2, ATG2B, ATG3, ATG4D, ATG5, ATG9A, ATG9B, ATIC, ATL2, ATOH8,
ATOSB, ATP10D, ATP11A, ATP13A2, ATP13A4, ATP1B1, ATP1B3, ATP2A2, ATP2A3, ATP2C1, ATP2C2, ATP4B, ATP5F1B, ATP5F1E, ATP5F1EP2, ATP5MC1, ATP5ME, ATP5MF-PTCD1, ATP5MK, ATP5PB, ATP5PD, ATP6AP2, ATP6V0A4, ATP6V0B, ATP6V0C,
ATP6V0D2, ATP6V0E1, ATP6V0E2, ATP6V1A, ATP6V1B1, ATP6V1C1, ATP6V1C2, ATP6V1E2, ATP6V1G1, ATP7A, ATP8B1, ATP8B2, ATP8B3, ATP8B4, ATR, ATRAID, ATXN1, ATXN1L, ATXN2, ATXN2L, ATXN3, ATXN7, ATXN7L3B, AUH, AURKA,
AUTS2, AVPI1, AXDND1, B3GALNT1, B3GALNT2, B3GAT3, B3GLCT, B4GALNT4, B4GALT3, B4GALT4, B4GALT6, B4GALT7, B4GAT1, B9D1, BACE1, BAD, BAG5, BAHCC1, BAIAP2L1, BAIAP2L2, BAP1, BARHL1, BARX2, BATF, BATF2,
BAX, BAZ1B, BBOF1, BBS1, BBS12, BBS4, BCAM, BCAN, BCAP29, BCAR1, BCAR3, BCAS1, BCAS2, BCAS3, BCAS4, BCAT2, BCCIP, BCKDHB, BCKDK, BCL10, BCL11B, BCL2A1, BCL2L11, BCL2L12, BCL2L13,
BCL2L2, BCL3, BCL7B, BCL7C, BCO1, BCR, BCS1L, BDKRB2, BECN1, BEND5, BEND6, BFSP1, BHLHE40, BHLHE41, BHMT, BICD1, BICDL1, BICRAL, BIN2, BIRC2, BIRC3, BIRC6, BIRC7, BLACE, BLMH,
BLNK, BLOC1S1, BLOC1S2, BLTP3A, BLVRB, BLZF1, BMF, BMP8A, BMPR1A, BMPR2, BMS1, BNC1, BNC2, BNIP1, BNIPL, BOD1, BOD1L1, BOLA3, BOP1, BORCS5, BORCS7, BORCS7-ASMT, BORCS8, BPIFA2, BPIFB1,
BPNT2, BPTF, BRAP, BRD8, BRD9, BRF1, BRI3, BRI3BP, BRICD5, BRINP2, BRINP3, BRIP1, BRIX1, BRK1, BRME1, BROX, BRPF3, BRSK2, BRWD1, BSDC1, BSG, BTBD1, BTBD18, BTBD19, BTD,
BTF3, BTG1, BTN2A1, BTN2A2, BTNL8, BTNL9, BUD31, BZW1, BZW2, C10orf143, C11orf24, C11orf68, C11orf71, C11orf86, C11orf98, C12orf76, C14orf132, C14orf93, C15orf61, C16orf46, C19orf12, C19orf33, C19orf38, C1GALT1C1, C1GALT1C1L,
C1orf162, C1orf174, C1orf232, C1QTNF9, C1QTNF9B, C1RL, C20orf141, C20orf173, C22orf39, C2CD2, C2CD3, C2CD5, C2orf15, C2orf42, C2orf76, C2orf81, C2orf92, C3orf22, C3orf49, C3orf70, C3orf80, C4BPA, C4orf46, C4orf51, C5AR1,
C5AR2, C5orf22, C5orf47, C5orf63, C6orf132, C6orf141, C6orf52, C6orf62, C8orf44, C8orf76, C9, C9orf152, C9orf50, C9orf85, CA1, CA11, CA12, CA13, CA14, CA2, CA8, CAAP1, CAB39L, CACNA1A, CACNA1G,
CACNA1S, CACNA2D1, CACNA2D3, CACNG4, CACTIN, CADPS, CADPS2, CALB1, CALCB, CALCOCO2, CALCR, CALHM3, CALM1, CALM2, CALM3, CAMK1D, CAMK2D, CAMK2G, CAMK2N1, CAMK2N2, CAMKK1, CAMSAP2, CAMTA1, CAND1, CANX,
CAP1, CAPN10, CAPN11, CAPN13, CAPN14, CAPN2, CAPN7, CAPN8, CAPN9, CAPRIN1, CAPRIN2, CAPS2, CAPZA2, CARD14, CARD19, CARF, CARINH, CARM1, CASKIN2, CASP6, CASP7, CASP8, CASP9, CASS4, CASTOR1,
CATSPER1, CATSPER4, CATSPERD, CATSPERG, CBFA2T3, CBLB, CBLC, CBLIF, CBLL1, CBLN3, CBR1, CBR3, CBX3, CBY1, CCAR2, CCDC107, CCDC117, CCDC12, CCDC122, CCDC127, CCDC136, CCDC138, CCDC142, CCDC146, CCDC148,
CCDC159, CCDC163, CCDC171, CCDC174, CCDC177, CCDC180, CCDC186, CCDC24, CCDC33, CCDC57, CCDC6, CCDC62, CCDC68, CCDC7, CCDC71, CCDC77, CCDC78, CCDC8, CCDC85A, CCDC85C, CCDC88A, CCDC88C, CCDC93, CCDC97, CCDC9B,
CCL20, CCN2, CCN5, CCNA2, CCNB1, CCND1, CCND3, CCNE1, CCNF, CCNG1, CCNG2, CCNI, CCNJ, CCNL1, CCNL2, CCNO, CCNP, CCNT1, CCNT2, CCNYL1, CCPG1, CCR2, CCR3, CCRL2, CCS,
CCSER1, CCSER2, CCT3, CCT4, CCT5, CD164, CD1D, CD1E, CD2, CD200R1L, CD209, CD22, CD274, CD276, CD2AP, CD300LG, CD46, CD55, CD63, CD70, CD79A, CD8A, CD96, CD99L2, CDC123,
CDC25A, CDC26, CDC42BPB, CDC42EP2, CDC42SE1, CDC50A, CDC73, CDCA4, CDCA7, CDCA7L, CDH15, CDHR4, CDIN1, CDIPT, CDK19, CDK20, CDK2AP1, CDK3, CDK5RAP1, CDK5RAP2, CDK9, CDKL2, CDKL3, CDKN2A, CDKN2AIP,
CDKN2C, CDKN2D, CDPF1, CDS1, CDS2, CDYL2, CEACAM5, CEACAM7, CEACAM8, CEBPA, CEBPB, CEBPE, CEBPZOS, CECR2, CELA1, CELF6, CELSR3, CENATAC, CEND1, CENPA, CENPBD1P, CENPH, CENPL, CENPN, CENPO,
CENPP, CENPQ, CENPS, CENPS-CORT, CEP104, CEP135, CEP15, CEP164, CEP170B, CEP19, CEP250, CEP290, CEP350, CEP55, CEP57L1, CEP70, CEP85, CEP89, CEP95, CERS4, CETN2, CETN3, CFAP184, CFAP20, CFAP206,
CFAP210, CFAP251, CFAP276, CFAP45, CFAP53, CFAP54, CFAP61, CFAP69, CFAP90, CFAP91, CFAP92, CFAP97, CFAP97D1, CFL2, CGAS, CGGBP1, CGRRF1, CHAC2, CHCHD1, CHCHD2, CHCHD3, CHCHD4, CHCHD6, CHCT1, CHD1L,
CHD4, CHD6, CHD8, CHD9, CHDH, CHFR, CHI3L1, CHI3L2, CHIA, CHKA, CHLSN, CHML, CHMP4A, CHMP4B, CHMP4C, CHMP5, CHN1, CHPF, CHRD, CHRM1, CHRNA5, CHRNE, CHST1, CHST11, CHST15,
CHST3, CHSY3, CIAO1, CIAPIN1, CIART, CIB1, CIB2, CIB4, CIC, CIDEB, CILK1, CIMAP3, CIMIP2C, CIP2A, CIPC, CIRBP, CIRSR, CISH, CIT, CITED1, CITED2, CITED4, CKAP2, CKAP5, CKS1B,
CKS2, CLASP1, CLASP2, CLCA2, CLCC1, CLCF1, CLCN2, CLCN3, CLCN4, CLCN6, CLDN23, CLDN24, CLDN3, CLDN6, CLEC11A, CLHC1, CLIC3, CLIC4, CLIP2, CLIP4, CLK1, CLK3, CLK4, CLMB, CLN3,
CLN6, CLNS1A, CLPTM1, CLPX, CLRN3, CLSPN, CLSTN1, CLSTN2, CLTA, CLTB, CLTC, CLU, CLUL1, CLYBL, CMC1, CMC2, CMC4, CMTM4, CMTM7, CMTR1, CMTR2, CNBD1, CNBD2, CNBP, CNDP2,
CNGA1, CNIH1, CNIH4, CNKSR1, CNNM1, CNOT1, CNOT11, CNOT2, CNOT4, CNOT6L, CNOT9, CNP, CNPY3, CNR1, CNRIP1, CNST, CNTRL, COA5, COA6, COA8, COBL, COBLL1, COG3, COG4, COG7,
COIL, COL12A1, COL18A1, COL20A1, COL22A1, COL23A1, COL4A3, COL4A4, COL5A2, COMMD1, COMMD2, COMMD3-BMI1, COMMD6, COMMD7, COMMD9, COMTD1, COP1, COPA, COPE, COPG1, COPS6, COPZ1, COQ3, COQ4, COQ5,
COQ7, COQ8B, COQ9, CORO1C, CORO2A, CORO2B, CORO6, COX10, COX11, COX14, COX15, COX16, COX18, COX20, COX5A, COX6A1, COX7C, COX8A, COXFA4, COXFA4L2, COXFA4L3, CP, CPA2, CPA3, CPA6,
CPAP, CPEB1, CPEB2, CPEB3, CPEB4, CPLANE1, CPNE1, CPNE9, CPO, CPPED1, CPQ, CPS1, CPSF1, CPSF2, CPSF3, CPSF4L, CPSF6, CPSF7, CRACR2B, CRAMP1, CRBN, CREB3, CREB3L1, CREB3L3, CREB3L4,
CREB5, CREG2, CRELD2, CREM, CRIP1, CRIPAK, CRKL, CRLF1, CRLF3, CROT, CRPPA, CRTC1, CRTC3, CRYBA1, CRYBA2, CRYBG1, CRYBG2, CRYBG3, CRYGA, CRYGN, CRYL1, CS, CSAD, CSF3, CSGALNACT1,
CSK, CSKMT, CSNK1A1, CSNK1G1, CSPG4, CSRNP2, CSRP2, CST1, CST5, CSTA, CSTB, CSTF1, CSTPP1, CTBP2, CTCF, CTDNEP1, CTDSP1, CTDSPL2, CTF1, CTH, CTHRC1, CTNNA1, CTNND1, CTNND2, CTNS,
CTRB1, CTRB2, CTSZ, CTTN, CTXN1, CUEDC1, CUEDC2, CUL9, CUX1, CXorf58, CYB561, CYB561A3, CYB5A, CYB5D1, CYB5D2, CYB5R4, CYBA, CYCS, CYP1A1, CYP20A1, CYP24A1, CYP26A1, CYP2E1, CYP2R1, CYP2S1,
CYP39A1, CYP3A43, CYP46A1, CYP4B1, CYP4F11, CYP4F12, CYP4F22, CYP4F3, CYP4F8, CYP4V2, CYREN, CYTH1, CYTH3, CYTIP, DAB1, DAB2IP, DACT1, DAD1, DAGLA, DAO, DAP, DAPK2, DAPK3, DARS2, DBF4,
DBNDD1, DBR1, DCAF10, DCAF11, DCAF12, DCAF16, DCAF17, DCAF4, DCAF5, DCAF7, DCBLD2, DCDC2, DCDC2B, DCLK1, DCLRE1B, DCP1B, DCP2, DCPH1, DCSTAMP, DCTD, DCTN5, DCTPP1, DCUN1D3, DCUN1D4, DCUN1D5,
DCXR, DDB2, DDHD1, DDIT3, DDIT4, DDOST, DDX18, DDX19A, DDX19B, DDX3X, DDX46, DDX47, DDX55, DDX6, DEAF1, DECR1, DEDD, DEFB1, DELE1, DENND10, DENND1B, DENND2C, DENND2D, DENND4A, DENND4B,
DENND4C, DENND5B, DEPDC4, DEPP1, DET1, DFFA, DGAT1, DGAT2, DGKD, DGKZ, DGUOK, DHCR24, DHCR7, DHFR2, DHRS13, DHRS3, DHRS9, DHTKD1, DHX32, DHX35, DHX40, DHX57, DHX8, DIAPH2, DIP2A,
DIP2C, DIPK2A, DIRAS1, DISC1, DKC1, DKK1, DKKL1, DLEU1, DLG4, DLST, DLX3, DLX4, DMAC2L, DMAP1, DMBT1, DMGDH, DMXL1, DMXL2, DNAAF1, DNAAF10, DNAAF11, DNAAF6, DNAAF8, DNAH11, DNAH2,
DNAH3, DNAH5, DNAH7, DNAI3, DNAI4, DNAI7, DNAJA1, DNAJA2, DNAJB1, DNAJB11, DNAJB14, DNAJB2, DNAJB5, DNAJB6, DNAJB9, DNAJC10, DNAJC11, DNAJC13, DNAJC16, DNAJC19, DNAJC2, DNAJC25, DNAJC25-GNG10, DNAJC27, DNAJC3,
DNAJC5B, DNAJC6, DNAL1, DNASE1L1, DNASE1L2, DNASE1L3, DNER, DNLZ, DNM1, DNMT3A, DNPEP, DNTTIP1, DOCK1, DOCK11, DOCK4, DOCK8, DOCK8-AS1, DOCK9, DOK2, DOK7, DONSON, DOP1A, DOP1B, DOT1L, DPAGT1,
DPEP2, DPF3, DPH3, DPH5, DPH6, DPH7, DPP6, DPP8, DPPA2, DPY19L4, DPYSL3, DPYSL4, DPYSL5, DRAM1, DRAM2, DRAXIN, DRC10, DRC4, DRC9, DRD1, DRG1, DRG2, DROSHA, DSC2, DSCR4,
DSG2, DSN1, DSP, DST, DSTN, DSTYK, DTL, DTNA, DTNB, DTWD1, DTWD2, DUS1L, DUSP1, DUSP10, DUSP11, DUSP12, DUSP16, DUSP19, DUSP2, DUSP22, DUSP23, DUSP5, DUSP6, DUXB, DYNC1LI2,
DYNC2I1, DYNC2I2, DYNLL1, DYNLT1, DYNLT2B, DYNLT3, DYNLT4, DYRK2, DYSF, DZANK1, DZIP3, E2F2, E2F3, E2F6, E2F7, E4F1, EBF2, EBI3, EBPL, ECE1, ECHDC2, ECI2, ECM1, ECSIT, ECT2,
EDC4, EDDM13, EDDM3B, EDEM2, EDIL3, EDN1, EDN2, EDN3, EEA1, EEF1A1, EEF1AKMT2, EEF1AKMT3, EEF1AKMT4-ECE2, EEF1B2, EEF2K, EEFSEC, EEIG1, EFCAB14, EFHB, EFHC1, EFL1, EFNA1, EFNA2, EFNA3, EFNA5,
EFNB2, EFNB3, EFR3A, EFR3B, EGF, EGLN2, EGR1, EGR3, EHBP1, EHBP1L1, EHD4, EHHADH, EHMT1, EIF1AD, EIF2A, EIF2AK1, EIF2AK3, EIF2B2, EIF2B4, EIF2B5, EIF2D, EIF2S1, EIF3A, EIF3J, EIF3M,
EIF4A2, EIF4B, EIF4H, EIF5A2, EIF5B, EIPR1, ELAPOR2, ELF1, ELF4, ELF5, ELK4, ELMO3, ELMOD2, ELMOD3, ELOF1, ELOVL2, ELOVL4, ELOVL7, ELP2, EMC2, EMC4, EMC6, EMC8, EMCN, EME1,
EME2, EMG1, EML1, EML2, EML3, EML4, EML6, EMP1, EMP2, EMSY, EMX1, ENAH, ENDOG, ENGASE, ENKD1, ENO1, ENO2, ENOPH1, ENOSF1, ENPP1, ENPP3, ENTPD2, ENTPD3, ENTPD8, ENY2,
EP400, EP400P1, EPB41, EPB41L2, EPB41L4A, EPB41L4B, EPB41L5, EPCAM, EPG5, EPHA1, EPHA3, EPHA6, EPHB4, EPN1, EPN3, EPO, EPOR, EPRS1, EPS8L2, ERAP2, ERBB2, ERBIN, ERC1, ERCC4, ERCC6,
ERCC6L2, ERFL, ERG28, ERH, ERI2, ERI3, ERICH6, ERICH6B, ERLEC1, ERLIN2, ERLN, ERMP1, ERN1, ERO1B, ERP44, ERRFI1, ERVK3-1, ESAM, ESCO1, ESD, ESF1, ESPN, ESRP1, ESRP2, ESRRA,
ESYT1, ESYT3, ETF1, ETFA, ETFB, ETHE1, ETNK1, ETNPPL, ETV3, EVI2A, EVL, EVPL, EVPLL, EWSR1, EXD1, EXD2, EXD3, EXOC2, EXOC5, EXOSC1, EXOSC4, EXT1, EXTL1, EYA3, EZR,
F13A1, F2, F2RL1, F7, F8, FA2H, FAABTP, FAAH, FAAP24, FABP4, FADD, FADS1, FAF1, FAHD1, FAHD2A, FAM107A, FAM110C, FAM114A2, FAM131A, FAM133B, FAM13A, FAM151B, FAM156A, FAM161A, FAM161B,
FAM162A, FAM162B, FAM168A, FAM169A, FAM170B, FAM185A, FAM193A, FAM193B, FAM199X, FAM216B, FAM217A, FAM218A, FAM219A, FAM219B, FAM227A, FAM227B, FAM228B, FAM229B, FAM234A, FAM237A, FAM241B, FAM3C, FAM43B, FAM47E, FAM53B,
FAM76B, FAM86C1P, FAM89B, FAM8A1, FANCA, FANCC, FANCD2, FANCL, FANCM, FANK1, FAR1, FAR2, FARP2, FAS, FASN, FASTKD1, FASTKD3, FASTKD5, FAT1, FAT2, FAT4, FBH1, FBXL12, FBXL13, FBXL16,
FBXL17, FBXL18, FBXL3, FBXL5, FBXL7, FBXL9P, FBXO11, FBXO17, FBXO22, FBXO24, FBXO27, FBXO30, FBXO31, FBXO32, FBXO33, FBXO36, FBXO4, FBXO43, FBXO5, FBXO6, FBXW2, FBXW4, FBXW7, FCF1, FCHO2,
FCHSD2, FDPS, FECH, FEM1B, FERMT1, FGD1, FGD4, FGD6, FGF19, FGF2, FGF22, FGFBP3, FGFR2, FHDC1, FHIP1A, FHIP2A, FHIT, FIBCD1, FIGN, FILIP1L, FIMP1, FIS1, FITM2, FKBP15, FKBP1B,
FKBP2, FKBP7, FKBP8, FKBP9, FKTN, FLNA, FLT3, FLT3LG, FLVCR2, FLYWCH1, FLYWCH2, FMC1, FMN2, FMNL2, FMO4, FMO5, FMR1, FNBP4, FNDC3B, FNDC8, FNIP1, FNIP2, FOS, FOXA1, FOXC1,
FOXD1, FOXH1, FOXJ3, FOXK2, FOXN2, FOXN4, FOXO3, FOXO6, FOXP1, FPR1, FRA10AC1, FRAS1, FREM2, FREY1, FRK, FRMD3, FRMPD1, FRS2, FRY, FSBP, FSCN2, FSD2, FSIP1, FST, FSTL4,
FSTL5, FTCDNL1, FUBP3, FUCA1, FUCA2, FUNDC1, FUS, FUT5, FUT7, FUT9, FXYD3, FYTTD1, FZD1, FZD2, FZD4, FZD5, FZD8, G2E3, G6PC3, GAA, GAB1, GABARAP, GABARAPL1, GABARAPL2, GABPB1,
GABPB2, GADD45GIP1, GAK, GAL3ST3, GALK1, GALNT1, GALNT10, GALNT12, GALNT18, GALNT2, GALNT4, GALNTL5, GAMT, GAN, GAPDH, GAPDHS, GAPVD1, GAR1, GAREM1, GARIN2, GARS1, GAS2, GAS2L1, GAS2L3, GAS6,
GATA2, GATA3, GATA6, GATAD1, GATAD2A, GATB, GATC, GBA2, GBGT1, GCA, GCH1, GCHFR, GCLM, GCN1, GCNT3, GCNT7, GDF15, GDF5, GDNF, GDPD1, GDPD3, GDPGP1, GEMIN2, GEMIN5, GEMIN6,
GFER, GFRA3, GGA1, GGA3, GGCX, GGH, GGPS1, GGT6, GHSR, GIGYF1, GIGYF2, GIN1, GINM1, GINS1, GINS2, GIPC1, GIT1, GJA3, GJA4, GJC3, GJD3, GK, GK5, GKN2, GLA,
GLCCI1, GLDN, GLE1, GLG1, GLI4, GLIPR1L2, GLIPR2, GLOD5, GLRB, GLS, GLT8D1, GLT8D2, GLUD1, GMCL1, GMDS, GMEB2, GMIP, GML, GMNN, GMPPA, GMPR, GNA13, GNA14, GNAI1, GNB1L,
GNG13, GNG3, GNG5, GNG7, GNLY, GOLGA2, GOLGA3, GOLGA4, GOLGA7B, GOLGB1, GOLIM4, GOLPH3, GOLPH3L, GOLT1A, GOLT1B, GOT1, GOT2, GP2, GPATCH11, GPATCH2, GPATCH8, GPBP1, GPBP1L1, GPC1, GPC6,
GPCPD1, GPER1, GPN3, GPR108, GPR137, GPR148, GPR149, GPR155, GPR157, GPR160, GPR21, GPR27, GPR3, GPR37, GPR39, GPR63, GPR68, GPR78, GPR83, GPRIN2, GPS1, GPT2, GPX2, GPX4, GRAMD4,
GRB10, GRB2, GRB7, GREB1L, GRHL1, GRIFIN, GRIP1, GRK2, GRK6, GRN, GRPEL1, GRPEL2, GRWD1, GRXCR2, GSDMA, GSE1, GSK3B, GSPT1, GSTA3, GSTA4, GSTCD, GSTM4, GSTP1, GTF2A1, GTF2E1,
GTF2H1, GTF2IRD1, GTF3C2, GTF3C3, GTPBP3, GTPBP8, GTSE1, GTSF1L, GUCA1A, GUCA2A, GUCA2B, GUSB, GVQW3, GXYLT1, GYG1, GYS1, GYS2, GZF1, H1-4, H2AC11, H2AC20, H2AC21, H2AC25, H2BC15, H2BC17,
H2BC21, H2BC3, H2BC4, H2BC5, H2BC9, H3-3A, H3C1, H4C1, H6PD, HAAO, HACD1, HACE1, HACL2, HADHA, HAGH, HAL, HAPSTR1, HARS2, HAS2, HAT1, HAUS2, HAUS4, HAUS8, HBA1, HCAR1,
HCFC2, HCK, HCN1, HCN2, HDAC1, HDAC10, HDAC3, HDAC4, HDAC9, HDGFL3, HDHD3, HEATR5A, HEATR6, HEBP1, HEBP2, HECTD1, HECTD4, HECW2, HEG1, HELB, HELQ, HELZ, HEMK1, HEPACAM2, HEPH,
HERC1, HERC5, HERC6, HERPUD2, HES1, HES4, HESX1, HEXB, HEXIM1, HEXIM2, HEY2, HEYL, HGH1, HGSNAT, HIBADH, HIBCH, HIGD1A, HIGD2A, HIGD2B, HIKESHI, HILPDA, HINT3, HIP1, HIP1R, HIPK1,
HIRA, HIVEP1, HJV, HK1, HMBOX1, HMCES, HMCN1, HMG20A, HMG20B, HMGA2, HMGB1, HMGN1, HMGN4, HNF4A, HNF4G, HNRNPA0, HNRNPA2B1, HNRNPD, HNRNPDL, HNRNPH2, HNRNPK, HNRNPLL, HNRNPM, HNRNPR, HOMER1,
HOOK2, HOXA11, HOXA13, HOXA5, HOXB1, HOXC10, HOXC12, HOXC6, HOXD12, HOXD3, HPCAL1, HPF1, HPS3, HPS4, HPS5, HPS6, HPSE2, HRCT1, HRH3, HRNR, HROB, HS1BP3, HS2ST1, HS3ST3B1, HS3ST5,
HS6ST2, HS6ST3, HSD11B2, HSD17B1, HSDL1, HSDL2, HSF4, HSP90AA1, HSP90AB1, HSP90B1, HSPA4L, HSPA5, HSPA9, HSPB1, HSPB8, HSPBAP1, HSPE1, HSPE1-MOB4, HSPH1, HTATIP2, HTR1D, HTR1E, HTR5A, HTR6, HUS1,
HYAL2, HYAL3, HYCC2, HYKK, HYOU1, IBA57, IBTK, ICA1, ICAM1, ICE2, ID1, ID2, IDE, IDH1, IDH2, IDI1, IDNK, IFIH1, IFITM10, IFNAR1, IFNB1, IFNGR1, IFRD1, IFT27, IFT38,
IFT43, IFT52, IFT54, IFT70A, IFT80, IFT88, IGBP1, IGF1, IGF1R, IGFBP2, IGFBP3, IGFBP4, IGFBP7, IGFN1, IGHMBP2, IGKC, IGKJ1, IGKJ2, IGKJ3, IGKJ4, IGKJ5, IGLJ4, IGLV3-12, IGLV6-57, IGSF10,
IGSF11, IGSF3, IGSF9, IKBKE, IKBKG, IKZF3, IL13RA1, IL15, IL17RA, IL17RB, IL17RC, IL17REL, IL19, IL1R1, IL1RAP, IL20, IL20RA, IL23A, IL23R, IL24, IL27, IL32, IL40, IL4R, IL5,
IL5RA, IL6ST, IL7, IL7R, ILF2, ILK, ILRUN, IMP4, IMPA2, IMPACT, INA, INAVA, INF2, INHA, INIP, INKA2, INMT-MINDY4, INO80, INO80B, INO80B-WBP1, INO80C, INPP1, INPP4A, INPP5J, INPPL1,
INSIG1, INSM2, INTS1, INTS11, INTS12, INTS14, INTS15, INTS2, INTS4, INTS5, INTS8, INVS, IPMK, IPO11, IPO13, IPO4, IPPK, IQCE, IQCH, IQCK, IQCN, IQGAP1, IQGAP2, IQSEC2, IRAK1BP1,
IRAK4, IRF1, IRF2BP2, IRF2BPL, IRF9, IRS1, IRX4, ISG15, ISM2, IST1, ISY1, ISYNA1, ITFG2, ITGA2, ITGA7, ITGAM, ITGAV, ITGAX, ITGB1, ITGB2, ITGB3, ITGB3BP, ITGB8, ITIH6, ITK,
ITM2B, ITPKA, ITPKC, ITPR1, ITPR2, ITPRIP, ITSN1, ITSN2, IVL, IVNS1ABP, IWS1, JADE1, JADE2, JAG2, JAK1, JAK2, JAKMIP1, JARID2, JKAMP, JMJD4, JMJD6, JMY, JPH2, JPT2, JRK,
JRKL, JSRP1, JUND, KANK2, KAT14, KAT6A, KAT6B, KATNAL1, KATNBL1, KAZALD1, KBTBD4, KBTBD7, KCNA3, KCNB1, KCNC4, KCND3, KCNE1, KCNF1, KCNG3, KCNH6, KCNH7, KCNIP4, KCNJ1, KCNJ11, KCNJ13,
KCNJ3, KCNJ6, KCNK1, KCNK12, KCNK2, KCNK5, KCNMB4, KCNN1, KCNN4, KCNQ5, KCTD1, KCTD10, KCTD11, KCTD12, KCTD13, KCTD15, KCTD16, KCTD20, KCTD3, KCTD5, KCTD6, KCTD7, KDF1, KDM1A, KDM2A,
KDM2B, KDM4A, KDM5A, KDM5B, KDM6A, KDM7A, KDM8, KDR, KHDC4, KHDRBS3, KIAA0040, KIAA0319, KIAA0513, KIAA0586, KIAA0825, KIAA1586, KIAA1614, KIAA1671, KICS2, KIDINS220, KIF11, KIF16B, KIF18A, KIF1B, KIF21A,
KIF21B, KIF22, KIF26A, KIF2C, KIF3A, KIF4A, KIF5C, KIN, KIRREL3, KLC1, KLC2, KLC4, KLF10, KLF16, KLF3, KLF6, KLHDC7A, KLHDC7B, KLHL18, KLHL20, KLHL23, KLHL35, KLHL40, KLHL42, KLHL5,
KLHL6, KLHL8, KLK13, KLK6, KLLN, KLRG1, KMO, KMT2A, KMT2B, KMT2D, KMT2E, KMT5A, KMT5B, KNOP1, KNTC1, KPNA2, KPNA3, KPNA4, KPNA7, KPNB1, KRABD2, KRAS, KREMEN1, KREMEN2, KRIT1,
KRR1, KRT13, KRT15, KRT18, KRT19, KRT7, KRT80, KRT86, KRTAP10-1, KRTAP10-12, KRTAP10-4, KRTAP10-5, KRTAP5-10, KSR2, KTN1, KYAT3, L1CAM, L3HYPDH, LACC1, LAMA3, LAMA5, LAMB2, LAMC2, LAMP1, LAMTOR1,
LAMTOR2, LAMTOR3, LAMTOR4, LAMTOR5, LAPTM4A, LAPTM4B, LARP1, LARP1B, LARS1, LARS2, LAS1L, LATS2, LBHD1, LCA5L, LCK, LCLAT1, LCMT1, LCMT2, LCN12, LCOR, LDAH, LDB1, LDB3, LDHA, LDHD,
LDLRAD4, LEMD2, LEMD3, LEO1, LETMD1, LFNG, LGALS1, LGALS3, LGALS8, LGALSL, LGR5, LGR6, LHB, LHFPL5, LHPP, LHX4, LIG4, LIMCH1, LIMD1, LIMS1, LIN52, LIN54, LIN7B, LIN7C, LIN9,
LINC02898, LINC03043, LIPA, LIPT1, LITAFD, LLGL2, LLPH, LMBR1, LMBR1L, LMBRD1, LMCD1, LMNA, LMNB1, LMNB2, LMNTD1, LMO4, LMTK3, LMX1B, LNP1, LNPEP, LNX1, LNX2, LOC102723971, LOC114841037, LOC402624,
LOC645967, LONP2, LONRF2, LOXHD1, LOXL4, LPAR2, LPCAT3, LPCAT4, LPIN3, LPP, LRATD2, LRBA, LRCH1, LRIG2, LRP1, LRP10, LRP11, LRP12, LRP2BP, LRP3, LRP6, LRPPRC, LRR1, LRRC1, LRRC10,
LRRC15, LRRC23, LRRC25, LRRC31, LRRC41, LRRC43, LRRC45, LRRC47, LRRC49, LRRC57, LRRC58, LRRC59, LRRC71, LRRC72, LRRC73, LRRC74B, LRRC75B, LRRC8A, LRRC8D, LRRC8E, LRRCC1, LRTM1, LSG1, LSM3, LSM5,
LSM7, LSM8, LSR, LTBP1, LTBP3, LTBR, LTO1, LUC7L2, LXN, LY6D, LYPD1, LYPD3, LYPD6, LYPLA2, LYSMD1, LYSMD2, LYSMD3, LYZ, LZIC, LZTFL1, M6PR, MAB21L3, MAB21L4, MACC1, MACROD1,
MACROD2, MAD2L1, MAD2L1BP, MADCAM1, MADD, MAF, MAF1, MAFA, MAG, MAGEA11, MAGED2, MAGI1, MAGI3, MAGOH, MAGOHB, MAMDC4, MAML3, MAMLD1, MAMSTR, MAN1A1, MAN1A2, MAN1B1, MAN1C1, MAN2A1, MAN2C1,
MANBAL, MANEA, MANEAL, MAP1A, MAP1LC3B, MAP2, MAP2K1, MAP2K4, MAP2K5, MAP2K7, MAP3K1, MAP3K11, MAP3K21, MAP3K3, MAP3K5, MAP3K8, MAP3K9, MAP4K1, MAP4K2, MAP6, MAP6D1, MAP7, MAPDA, MAPK1, MAPK10,
MAPK11, MAPK1IP1L, MAPK3, MAPK6, MAPK8, MAPK8IP3, MAPK9, MAPKAPK5, MARCHF10, MARCHF5, MARCHF7, MARK3, MARVELD3, MASTL, MAT1A, MAT2A, MATCAP2, MATN3, MATR3, MAVS, MAX, MAZ, MB21D2, MBD4, MBD5,
MBD6, MBIP, MBL2, MBLAC1, MBLAC2, MBOAT1, MBTD1, MBTPS1, MBTPS2, MCAT, MCCC1, MCEE, MCF2L2, MCM9, MCMDC2, MCOLN1, MCOLN2, MCRIP1, MCRS1, MCTP2, MCU, MCUR1, MDH1, MDH2, MDK,
MDM4, MDN1, MDP1, ME1, MEAK7, MED12L, MED13, MED16, MED19, MED23, MED26, MED4, MED8, MED9, MEF2A, MEF2B, MEGF6, MEGF9, MEIG1, MEIOC, MEIS1, MEIS2, MELTF, MESP1, MEST,
MET, METAP1, METTL17, METTL18, METTL21A, METTL23, METTL25, METTL3, METTL5, METTL8, MEX3A, MEX3B, MEX3D, MFAP3, MFAP4, MFF, MFN2, MFSD6L, MGAT4B, MGP, MGRN1, MGST2, MIA2, MIB1, MICAL1,
MICAL2, MICALL1, MICALL2, MICOS10, MICOS10-NBL1, MID1, MID1IP1, MID2, MIER2, MIER3, MIGA1, MIGA2, MIMS2, MINDY1, MINDY2, MINDY3, MINDY4, MINPP1, MIOS, MIOX, MIPEP, MIS18BP1, MISFA, MISO1, MISP,
MISP3, MITD1, MIX23, MKKS, MKNK1, MKRN2, MLEC, MLKL, MLLT11, MLNR, MLPH, MLXIP, MLYCD, MMADHC, MMP15, MMP16, MMP20, MMP25, MMP27, MMUT, MNAT1, MNMIP1, MNT, MNX1, MOB3B,
MOCS2, MOGAT2, MOGAT3, MOK, MON1B, MORN2, MORN5, MPC1, MPC2, MPHOSPH10, MPHOSPH8, MPLKIP, MPV17L2, MPZL2, MRFAP1L1, MROH7, MROH8, MRPL12, MRPL13, MRPL14, MRPL15, MRPL16, MRPL17, MRPL18, MRPL19

Transcription factor: NRIP1 (nuclear receptor interacting protein 1)
